Gene list: Venous Thrombosis
Species: Homo sapiens
Database: Enrichr library DisGeNET
Set type: genes associated with a disease
Resource: https://www.disgenet.org

Genes (89):
UBAC2, MYBPC3, SELP, PROCR, PROC, VWF, PTPRJ, F7, IDH1, ESR2, LEP, F5, MTRR, STKLD1, HLA-B, SERPINA10, KBTBD4, THPO, CALR, F8, ERAP1, PIGM, TET2, CBS, FGB,
SH2B3, CCDC181, NME7, CCR1, IL12A-AS1, F13B, SAA1, TP53, CYP4V2, KLRC4, MEFV, FAS, ACE, IL10, PROS1, AGT, PLAU, SERPINC1, STAT4, SERPINE1, SURF4, EPOR, MTHFR, F12, P2RY12,
F11-AS1, IL23R, TLR4, FGG, PLG, AQP2, NUP160, IL12A, CSF2, F2, F9, C4A, GPX3, F11, TFPI, ESR1, ATP1B1, KDR, EPO, ABO, LINC00970, COMT, FGA, CELF1, PTGIR,
LPA, F3, IDH2, SPI1, PROZ, MPL, PLAT, JAK2, AGGF1, FNBP4, F13A1, TNFRSF11B, THBD, PDGFRA
